DrugBank Drug Targets
Organism: Homo sapiens
Source: Harmonizome
Sets of proteins targeted by drugs by manual literature curation

## 4-(4-FLUOROBENZYL)PIPERIDINE
A piperidine that has formula C12H16FN. (Chemical Entities of Biological Interest Ontology, CHEBI_40086)
Genes: BACE1

## Tazarotene
Genes: CYP2C8, RARA, RARB, RARG, RXRB

## DB04577
Genes: DPP4

## Binodenoson
Genes: ADORA2A

## 2-Deoxy-D-Glucitol 6-(E)-Vinylhomophosphonate
Genes: ISYNA1

## parecoxib
Genes: LTF

## Bicalutamide
A sulfone that is an oral non-steroidal antiandrogen used in the treatment of prostate cancer and hirsutism. (Chemical Entities of Biological Interest Ontology, CHEBI_3090)
Genes: AR

## XL019
Genes: JAK2

## Maleic Acid
A butenedioic acid in which the double bond has cis- (Z)-configuration. (Chemical Entities of Biological Interest Ontology, CHEBI_18300)
Genes: GOT1

## 3-[5-(2-nitropent-1-en-1-yl)furan-2-yl]benzoic acid
Genes: PPARG

## Talampanel
A benzodioxole that has formula C19H19N3O3. (Chemical Entities of Biological Interest Ontology, CHEBI_34992)
Genes: GRIA1, GRIA2, GRIA3, GRIA4

## Trifluridine
Genes: SLC22A6, TK1, TYMP, TYMS

## Loteprednol
A steroid acid ester that has formula C21H27ClO5. (Chemical Entities of Biological Interest Ontology, CHEBI_50848)
Genes: NR3C1

## Flavoxate
A carboxylic ester resulting from the formal condensation of 3-methylflavone-8-carboxylic acid with 2-(1-piperidinyl)ethanol. (Chemical Entities of Biological Interest Ontology, CHEBI_5088)
Genes: CHRM1, CHRM2

## Perindopril
An alpha-amino acid ester that is the ethyl ester of N-{(2S)-1-[(2S,3aS,7aS)-2-carboxyoctahydro-1H-indol-1-yl]-1-oxopropan-2-yl}-L-norvaline (Chemical Entities of Biological Interest Ontology, CHEBI_8024)
Genes: ACE, BCHE, SLC15A1, SLC15A2

## (5e,13e)-9,15-Dihydroxy-11-Oxoprosta-5,13-Dien-1-Oicacid
Genes: AKR1C3

## Granisetron
Genes: CYP1A1, CYP3A5, HTR3A

## Sulfamerazine
Genes: ALB

## Antrafenine
Genes: PTGS1, PTGS2

## SR12813
An organic phosphonate that is the tetraethyl ester of [2-(3,5-di-tert-butyl-4-hydroxyphenyl)ethene-1,1-diyl]bis(phosphonic acid). (Chemical Entities of Biological Interest Ontology, CHEBI_77317)
Genes: NR1I2

## 3,5 DIBROMOTYROSINE
A monocarboxylic acid that has formula C9H9Br2NO3. (Chemical Entities of Biological Interest Ontology, CHEBI_80912)
Genes: EPOR

## N-(2-Thienylmethyl)-2,5-Thiophenedisulfonamide
Genes: CA2

## ISO24
Genes: SRC

## Plasmin
Genes: PLAU, SERPINE1

## Flavin-Adenine Dinucleotide-N5-Isobutyl Ketone
Genes: DAO

## 4-Piperidino-Piperidine
Genes: CES1

## RU78262
Genes: SRC

## N-ACETYLHISTAMINE
A member of the class of acetamides that is acetamide comprising histamine having an acetyl group attached to the side-chain amino function. (Chemical Entities of Biological Interest Ontology, CHEBI_28483)
Genes: QPCT

## Nojirimycine Tetrazole
Genes: LCT, LCTL, PYGM

## M-Cresol
A cresol with the methyl substituent at position 3. It is a minor urinary metabolite of toluene. (Chemical Entities of Biological Interest Ontology, CHEBI_17231)
Genes: INS

